amyotrophic lateral sclerosis type 16
Xenopus laevis, Alliance of Genome Resources disease annotations

An amyotrophic lateral sclerosis that has material basis in mutation in the SIGMAR1 gene (SETX) on chromosome 9.

Identifier: DOID:0060207
Synonyms: ALS16; amyotrophic lateral sclerosis 16; amyotrophic lateral sclerosis 16, juvenile
Parent terms: is a amyotrophic lateral sclerosis
Evidence codes: IEA electronic annotation

Associated genes (1):
- sigmar1.L (sigma non-opioid intracellular receptor 1 L homeolog): implicated via orthology, IEA based on SIGMAR1 (Hsa)
